# Cajal body

Organism: Sus scrofa
Source: Gene Ontology annotations
Aspect: cellular component
Evidence codes: IBA biological aspect of ancestor; IEA electronic annotation; ISS sequence or structural similarity

A class of nuclear body, first seen after silver staining by Ramon y Cajal in 1903, enriched in small nuclear ribonucleoproteins, and certain general RNA polymerase II transcription factors; ultrastructurally, they appear as a tangle of coiled, electron-dense threads roughly 0.5 micrometers in diameter; involved in aspects of snRNP biogenesis; the protein coilin serves as a marker for Cajal bodies. Some argue that Cajal bodies are the sites for preassembly of transcriptosomes, unitary particles involved in transcription and processing of RNA.

Genes annotated directly (2):
- FBLL1 (fibrillarin like rRNA 2'-O-methyltransferase 1): is active in, IBA
- ISG20 (interferon stimulated exonuclease gene 20): located in, IEA; ISS

Genes annotated directly: located in, IEA (35):
- AK6 (adenylate kinase 6)
- ANGEL2 (angel homolog 2)
- CDK2 (cyclin dependent kinase 2)
- DDX46 (DEAD-box helicase 46)
- DKC1 (dyskerin pseudouridine synthase 1)
- EFTUD2 (elongation factor Tu GTP binding domain containing 2)
- ELL (elongation factor for RNA polymerase II)
- FRG1 (FSHD region gene 1)
- GEMIN4 (gem nuclear organelle associated protein 4)
- HABP4 (hyaluronan binding protein 4)
- HINFP (histone H4 transcription factor)
- HMBOX1 (homeobox containing 1)
- HSPB7 (heat shock protein family B (small) member 7)
- ICE1 (interactor of little elongation complex ELL subunit 1)
- ICE2 (interactor of little elongation complex ELL subunit 2)
- LSG1 (large 60S subunit nuclear export GTPase 1)
- LSM10 (LSM10, U7 small nuclear RNA associated)
- MIR1839 (microRNA mir-1839)
- NOP58 (NOP58 ribonucleoprotein)
- NPAT (nuclear protein, coactivator of histone transcription)
- OIP5 (Opa interacting protein 5)
- PHAX (phosphorylated adaptor for RNA export)
- PRPF3 (pre-mRNA processing factor 3)
- PRPF31 (pre-mRNA processing factor 31)
- PRPF4 (pre-mRNA splicing tri-snRNP complex factor PRPF4)
- SART1 (spliceosome associated factor 1, recruiter of U4/U6.U5 tri-snRNP)
- SART3 (spliceosome associated factor 3, U4/U6 recycling protein)
- SIRAL1 (SIR2 antiphage like 1)
- SMN1 (survival of motor neuron 1, telomeric)
- SMNDC1 (survival motor neuron domain containing 1)
- SRRM2 (serine/arginine repetitive matrix 2)
- USH1G (USH1 protein network component sans)
- VRK1 (VRK serine/threonine kinase 1)
- ZC3H8 (zinc finger CCCH-type containing 8)
- ZNF473 (zinc finger protein 473)

Genes annotated directly: is active in, IBA | located in, IEA (6):
WRAP53 COIL FBL TOE1 ZPR1 USPL1

Complexes and other annotated entities (18):
- lncRNA (ENSSSCG00000048556.2): located in, IEA
- lncRNA (ENSSSCG00025072970.1): located in, IEA
- lncRNA (ENSSSCG00030063811.1): located in, IEA
- lncRNA (ENSSSCG00040065467.1): located in, IEA
- lncRNA (ENSSSCG00045008235.1): located in, IEA
- lncRNA (ENSSSCG00065060827.1): located in, IEA
- lncRNA (ENSSSCG00070000088.1): located in, IEA
- partial small cajal body-specific RNA 17: located in, IEA
- scRNA (ENSSSCG00005038445.1): located in, IEA
- scRNA (ENSSSCG00005042720.1, ENSSSCG00050059429.1): located in, IEA
- scRNA (ENSSSCG00015036544.1): located in, IEA
- scRNA (ENSSSCG00015067245.1, ENSSSCG00030038383.1, ENSSSCG00040062566.1, ENSSSCG00060041019.1): located in, IEA
- scRNA (ENSSSCG00030016904.1): located in, IEA
- scRNA (ENSSSCG00030074381.1): located in, IEA
- scRNA (ENSSSCG00050073828.1): located in, IEA
- scRNA (ENSSSCG00060036425.1): located in, IEA
- scRNA (ENSSSCG00070002354.1): located in, IEA
- scRNA (multiple genes): located in, IEA

Identifier: GO:0015030
Synonyms: coiled body
Parent terms: is a nuclear ribonucleoprotein granule
